GO term: signal recognition particle receptor complex
Species: Mus musculus
Database: Gene Ontology annotations
Description: A transmembrane heterodimeric protein located in the membrane of the rough endoplasmic reticulum. Both subunits contain GTPase domains with which signal recognition particle interacts. In the presence of GTP and SRP receptor, SRP is released from the ribosome-nascent chain complex.
Identifier: GO:0005785
Synonyms: SR complex
Parent terms: is a membrane protein complex; is a endoplasmic reticulum protein-containing complex; part of rough endoplasmic reticulum membrane
Aspect: cellular component
Evidence codes: EXP inferred from experiment; IBA biological aspect of ancestor; IDA direct assay; IEA electronic annotation; ISO sequence orthology

Genes annotated directly (3):
- Rp9 (retinitis pigmentosa 9 (human)): colocalizes with, IDA PMID:15652350
- Srpra (signal recognition particle receptor alpha): part of, EXP PMID:16439358; IEA; ISO
- Srprb (signal recognition particle receptor, B subunit): part of, EXP PMID:16439358; IBA; ISO
